# 4-aminopyridine

Organism: Homo sapiens
Source: DSigDB
Evidence: approved drug, PubChem bioassay activity

Targets (36):
- CYP2D6 (cytochrome P450 family 2 subfamily D member 6 (gene/pseudogene)): Potency 0.0631 uM
- KCNA1 (potassium voltage-gated channel subfamily A member 1)
- KCNA10 (potassium voltage-gated channel subfamily A member 10)
- KCNA2 (potassium voltage-gated channel subfamily A member 2)
- KCNA3 (potassium voltage-gated channel subfamily A member 3)
- KCNA5 (potassium voltage-gated channel subfamily A member 5)
- KCNA6 (potassium voltage-gated channel subfamily A member 6)
- KCNA7 (potassium voltage-gated channel subfamily A member 7)
- KCNB1 (potassium voltage-gated channel subfamily B member 1)
- KCNB2 (potassium voltage-gated channel subfamily B member 2)
- KCNC1 (potassium voltage-gated channel subfamily C member 1)
- KCNC2 (potassium voltage-gated channel subfamily C member 2)
- KCNC3 (potassium voltage-gated channel subfamily C member 3)
- KCNC4 (potassium voltage-gated channel subfamily C member 4)
- KCND1 (potassium voltage-gated channel subfamily D member 1)
- KCND2 (potassium voltage-gated channel subfamily D member 2)
- KCND3 (potassium voltage-gated channel subfamily D member 3)
- KCNF1 (potassium voltage-gated channel modifier subfamily F member 1)
- KCNG1 (potassium voltage-gated channel modifier subfamily G member 1)
- KCNG2 (potassium voltage-gated channel modifier subfamily G member 2)
- KCNG3 (potassium voltage-gated channel modifier subfamily G member 3)
- KCNG4 (potassium voltage-gated channel modifier subfamily G member 4)
- KCNH1 (potassium voltage-gated channel subfamily H member 1)
- KCNH2 (potassium voltage-gated channel subfamily H member 2)
- KCNH5 (potassium voltage-gated channel subfamily H member 5)
- KCNH8 (potassium voltage-gated channel subfamily H member 8)
- KCNQ1 (potassium voltage-gated channel subfamily Q member 1)
- KCNQ2 (potassium voltage-gated channel subfamily Q member 2)
- KCNQ3 (potassium voltage-gated channel subfamily Q member 3)
- KCNQ4 (potassium voltage-gated channel subfamily Q member 4)
- KCNQ5 (potassium voltage-gated channel subfamily Q member 5)
- KCNS1 (potassium voltage-gated channel modifier subfamily S member 1)
- KCNS2 (potassium voltage-gated channel modifier subfamily S member 2)
- KCNS3 (potassium voltage-gated channel modifier subfamily S member 3)
- KCNV1 (potassium voltage-gated channel modifier subfamily V member 1)
- KCNV2 (potassium voltage-gated channel modifier subfamily V member 2)
